Gene set: map3k1
Organism: Homo sapiens
Source: Harmonizome dataset GeneRIF Biological Term Annotations
Set type: biological term
Association: gene-biological term associations from literature-supported statements describing functions of genes
Measurement: association by literature curation
mitogen-activated protein kinase kinase kinase 1, E3 ubiquitin protein ligase. The protein encoded by this gene is a serine/threonine kinase and is part of some signal transduction cascades, including the ERK and JNK kinase pathways as well as the NF-kappa-B pathway. The encoded protein is activated by autophosphorylation and requires magnesium as a cofactor in phosphorylating other proteins. This protein has E3 ligase activity conferred by a plant homeodomain (PHD) in its N-terminus and phospho-kinase activity conferred by a kinase domain in its C-terminus. [provided by RefSeq, Mar 2012] (NCBI Entrez Gene Database, 4214)

Genes (7):
- FGF9 (fibroblast growth factor 9)
- MAP3K1 (mitogen-activated protein kinase kinase kinase 1)
- BRCA2 (BRCA2 DNA repair associated)
- BRCA1 (BRCA1 DNA repair associated)
- SOX9 (SRY-box transcription factor 9)
- AXIN1 (axin 1)
- FGFR2 (fibroblast growth factor receptor 2)
